Organism: Mus musculus
Source: Gene Ontology annotations
Aspect: biological process
Evidence codes: IDA direct assay; IEA electronic annotation; IMP mutant phenotype; ISO sequence orthology; ISS sequence or structural similarity

Genes annotated directly (6):
- Actr6 (ARP6 actin-related protein 6): involved in, ISS
- Baz2a (bromodomain adjacent to zinc finger domain, 2A): involved in, IDA PMID:12368916; IMP PMID:12368916
- Crebbp (CREB binding protein): involved in, ISS; ISO
- Flna (filamin, alpha): involved in, ISO
- Maf1: involved in, IEA; ISO
- Smarca5 (SNF2 related chromatin remodeling ATPase 5): involved in, IDA PMID:12368916

Complexes and other annotated entities (1):
- NoRC chromatin remodelling complex: involved in, IDA PMID:12368916

Further genes annotated to more specific terms (4):
Macroh2a1 Dedd Macroh2a2 Nop53

GO term: negative regulation of transcription by RNA polymerase I
Any process that stops, prevents, or reduces the frequency, rate or extent of transcription mediated by RNA polymerase I.
Identifier: GO:0016479
Synonyms: down regulation of transcription from RNA polymerase I promoter; down-regulation of transcription from RNA polymerase I promoter; downregulation of transcription from RNA polymerase I promoter; negative regulation of transcription from Pol I promoter; negative regulation of transcription from RNA polymerase I promoter
Parent terms: is a regulation of transcription by RNA polymerase I; is a negative regulation of DNA-templated transcription
Regulates: negatively regulates transcription by RNA polymerase I
Child terms with annotated genes: negative regulation of transcription of nucleolar large rRNA by RNA polymerase I (5)
